Gene list: endonuclease
Organism: Homo sapiens
Source: Harmonizome dataset GeneRIF Biological Term Annotations
Set type: biological term
Association: gene-biological term associations from literature-supported statements describing functions of genes
Measurement: association by literature curation

Genes (80):
- ERN1 (endoplasmic reticulum to nucleus signaling 1)
- INTS11 (integrator complex subunit 11)
- EME1 (essential meiotic structure-specific endonuclease 1)
- NEWENTRY
- CNGA3 (cyclic nucleotide gated channel subunit alpha 3)
- RAD9A (RAD9 checkpoint clamp component A)
- DNASE1 (deoxyribonuclease 1)
- XRCC6 (X-ray repair cross complementing 6)
- CPSF2 (cleavage and polyadenylation specific factor 2)
- ATRX (ATRX chromatin remodeler)
- DNASE1L3 (deoxyribonuclease 1L3)
- SLC2A1 (solute carrier family 2 member 1)
- ENDOG (endonuclease G)
- ERCC1 (ERCC excision repair 1, endonuclease non-catalytic subunit)
- ANKLE1 (ankyrin repeat and LEM domain containing 1)
- FAN1 (FANCD2 and FANCI associated nuclease 1)
- SETMAR (SET and mariner transposase domain methyltransferase)
- TSN (translin)
- EME2 (essential meiotic structure-specific endonuclease subunit 2)
- ERCC4 (ERCC excision repair 4, endonuclease catalytic subunit)
- RBBP8 (RB binding protein 8, endonuclease)
- ERCC5 (ERCC excision repair 5, endonuclease)
- BCL2L1 (BCL2 like 1)
- LCN1 (lipocalin 1)
- INTS9 (integrator complex subunit 9)
- N4BP2 (NEDD4 binding protein 2)
- FANCA (FA complementation group A)
- PCNA (proliferating cell nuclear antigen)
- PTK2 (protein tyrosine kinase 2)
- POLD1 (DNA polymerase delta 1, catalytic subunit)
- MLH3 (mutL homolog 3)
- MDM2 (MDM2 proto-oncogene)
- PARP1 (poly(ADP-ribose) polymerase 1)
- CTCF (CCCTC-binding factor)
- MUS81 (MUS81 structure-specific endonuclease subunit)
- VDR (vitamin D receptor)
- MUTYH (mutY DNA glycosylase)
- ANKK1 (ankyrin repeat and kinase domain containing 1)
- WRN (WRN RecQ like helicase)
- APEX1 (apurinic/apyrimidinic endodeoxyribonuclease 1)
- UNG (uracil DNA glycosylase)
- DFFB (DNA fragmentation factor subunit beta)
- RAD1 (RAD1 checkpoint DNA exonuclease)
- SLX4 (SLX4 structure-specific endonuclease subunit)
- TDG (thymine DNA glycosylase)
- AIFM2 (AIF family member 2, ferroptosis suppressor)
- HBB (hemoglobin subunit beta)
- SLC6A3 (solute carrier family 6 member 3)
- FEN1 (flap structure-specific endonuclease 1)
- PMS1 (PMS1 homolog 1, mismatch repair system component)
- ENDOV (endonuclease V)
- POLL (DNA polymerase lambda)
- TSNAX (translin associated factor X)
- RFC1 (replication factor C subunit 1)
- POLB (DNA polymerase beta)
- CDAN1 (codanin 1)
- ATR (ATR checkpoint kinase)
- POLH (DNA polymerase eta)
- DRD2 (dopamine receptor D2)
- DICER1 (dicer 1, ribonuclease III)
- AGO2 (argonaute RISC catalytic component 2)
- OGG1 (8-oxoguanine DNA glycosylase)
- EXO1 (exonuclease 1)
- ERCC6 (ERCC excision repair 6, chromatin remodeling factor)
- APLF (aprataxin and PNKP like factor)
- SOD1 (superoxide dismutase 1)
- XRCC1 (X-ray repair cross complementing 1)
- NFKB1 (nuclear factor kappa B subunit 1)
- DNA2 (DNA replication helicase/nuclease 2)
- HUS1 (HUS1 checkpoint clamp component)
- MIR122 (microRNA 122)
- AIFM1 (apoptosis inducing factor mitochondria associated 1)
- TP53 (tumor protein p53)
- TDP1 (tyrosyl-DNA phosphodiesterase 1)
- EXOG (exo/endonuclease G)
- RECQL4 (RecQ like helicase 4)
- EP300 (EP300 lysine acetyltransferase)
- BCL2 (BCL2 apoptosis regulator)
- CPSF3 (cleavage and polyadenylation specific factor 3)
- TSEN54 (tRNA splicing endonuclease subunit 54)
